Organism: Homo sapiens
Source: miEAA, GO Annotations indirect mature

microRNAs (51):
hsa-let-7b-5p, hsa-miR-1185-5p, hsa-miR-1226-3p, hsa-miR-1265, hsa-miR-1305, hsa-miR-130a-3p, hsa-miR-130b-3p, hsa-miR-134-5p, hsa-miR-1468-3p, hsa-miR-1470, hsa-miR-16-5p, hsa-miR-193b-3p, hsa-miR-19a-3p, hsa-miR-19b-3p, hsa-miR-218-5p, hsa-miR-222-3p, hsa-miR-301a-3p, hsa-miR-301b-3p, hsa-miR-3118, hsa-miR-3163, hsa-miR-3164, hsa-miR-331-3p, hsa-miR-34a-5p, hsa-miR-3605-5p, hsa-miR-3666,
hsa-miR-3679-5p, hsa-miR-378a-5p, hsa-miR-4258, hsa-miR-4295, hsa-miR-454-3p, hsa-miR-4659a-3p, hsa-miR-4659b-3p, hsa-miR-4667-3p, hsa-miR-4671-3p, hsa-miR-4764-5p, hsa-miR-4778-3p, hsa-miR-484, hsa-miR-539-3p, hsa-miR-548aj-5p, hsa-miR-548aw, hsa-miR-548f-5p, hsa-miR-548g-5p, hsa-miR-548x-5p, hsa-miR-6080, hsa-miR-615-3p, hsa-miR-6820-3p, hsa-miR-7108-3p, hsa-miR-744-5p, hsa-miR-760, hsa-miR-92a-3p,
hsa-miR-92b-3p

microRNA set: maintenance of unfolded protein involved in ERAD pathway (GO:1904378)
